Charcot-Marie-Tooth Disease
Homo sapiens, Comparative Toxicogenomics Database

Identifier: MESH:D002607

Marker or mechanism genes (10):
- PMP22 (peripheral myelin protein 22): PMID 17275665, 17303424, 19427269
- SORD (sorbitol dehydrogenase): PMID 32367058
- HOXD10 (homeobox D10): PMID 15146389
- LRSAM1 (leucine rich repeat and sterile alpha motif containing 1): PMID 20865121
- MME (membrane metalloendopeptidase): PMID 35212467
- MORC2 (MORC family CW-type zinc finger 2): PMID 28581500
- TRPV4 (transient receptor potential cation channel subfamily V member 4): PMID 22187434
- SLC25A46 (solute carrier family 25 member 46): PMID 26168012
- MPZ (myelin protein zero): OMIM 118200, 180800
- FIG4 (FIG4 phosphoinositide 5-phosphatase): PMID 17572665
